Compound: tretinoin
Species: Homo sapiens
Database: Probes & Drugs

Targets (4):
- RARB (retinoic acid receptor beta): biochemical pActivity 9.55; cellular pActivity 7.59
- RXRA (retinoid X receptor alpha): biochemical pActivity 6.5
- RARG (retinoic acid receptor gamma): biochemical pActivity 9.4; cellular pActivity 7.76
- RARA (retinoic acid receptor alpha): biochemical pActivity 9.46; cellular pActivity 7.66
